McCune Albright syndrome
Homo sapiens, Enrichr library Rare Diseases AutoRIF Gene Lists

Set type: genes associated with a disease
Resource: https://amp.pharm.mssm.edu/geneshot/

Genes (180):
LHCGR, MSC, CCN4, AIP, CD68, FGF8, CDC42, CRH, POMC, GIP, ANO5, IGFBP3, GNAS, ACTR2, GAN, ACVR1, ITCH, MKRN3, CFD, PIP, KISS1R, AVP, CASP8, STAR, ARPIN,
POLE, SRC, FES, NMS, BMP4, STAT3, NLRP7, PDE11A, EGFR, DICER1, FURIN, PDE8B, MEN1, ADAMTS4, SMS, CCND1, TNFRSF1A, CSK, SPP1, BAD, CPD, VIP, RUNX2, AIDA, HLA-DRB1,
GPR101, WNT3, SH3BP2, CRB3, IGF1, NSF, PTCH1, ADRB2, SRD5A2, HLA-DQB1, GPC1, PRKAR1A, ACTR3, FAU, MEPE, PALM, PITX2, PAH, GPR35, RHO, CTNNB1, CYP19A1, ABO, UNG, TP53,
SHH, TRH, PTH, FH, IGF2, GHRH, FARP2, ENPP1, FGD1, TRIO, PDCD1, LRP6, FOS, IL6ST, ALMS1, PRL, MAS1, PAM, AFP, PTEN, PRKACA, PGD, TGFB1, IHH, STK11,
SPARC, CTTN, AMH, KIN, BMP2, MSX2, SHBG, ANKH, KIF1A, CRB2, CD1A, SPRED1, MLANA, HDAC4, UBC, USP8, MSX1, MSN, ARHGEF1, KRAS, STX16, IL6, INHA, HLA-B, FLNA,
NODAL, TNFRSF11B, PTGS2, MAL, STK25, PRLH, LARS1, D2HGDH, C3, FGF23, C2, MTOR, NFKBIA, OSCAR, CFTR, REN, HNF1A, LEFTY2, TWIST2, VPS13B, FSHR, KISS1, PTPN11, PTH1R, TNN,
CDKN1B, HP, MARCO, HRAS, CAST, CAPN10, CAD, LEFTY1, ADAMTS2, PER2, COIL, FAS, LRP5, SNURF, BCR, DMP1, KY, HPR, NF1, RIOX2, GRB10, GARS1, IL11, IBSP, KLHL27,
LEF1, BPI, FAP, FGFR3, PHEX
